Organism: Bos taurus
Source: Gene Ontology annotations
Aspect: biological process
Evidence codes: IEA electronic annotation

Genes annotated directly (2):
- CCKAR (cholecystokinin A receptor): involved in, IEA
- CCKBR (cholecystokinin B receptor): involved in, IEA

GO term: cholecystokinin signaling pathway
A G protein-coupled receptor signaling pathway initiated by cholecystokinin binding to its receptor on the surface of a target cell, and ending with the regulation of a downstream cellular process, e.g. transcription.
Identifier: GO:0038188
Synonyms: CCK signaling
Parent terms: is a G protein-coupled receptor signaling pathway
